typical adult-onset autosomal dominant demyelinating leukodystrophy
Homo sapiens, DISEASES (Jensen lab), knowledge channel; confidence from 1 to 5

An adult onset demyelinating leukodystrophy characterized by autonomic abnormalities, pyramidal and cerebellar dysfunction, and symmetric demyelination of the CNS, presenting in the fourth or fifth decade of life, and that has material basis in a heterozygous tandem genomic duplication on chromosome 5q23 that results in an extra copy of the lamin B1 gene (LMNB1), but also alters regulatory sequences that affect expression of other genes.

Identifier: DOID:0060785
Synonyms: ADLD; adult-onset autosomal dominant demyelinating leukodystrophy; adult-onset autosomal dominant leukodystrophy; adult-onset leukodystrophy; autosomal-dominant or late-onset type Pelizaeus-Merzbacher disease; multiple sclerosis-like disorder
Parent terms: is a autosomal dominant disease; is a adult onset demyelinating leukodystrophy

Genes annotated directly (1):
- LMNB1 (lamin B1): confidence 5, MedlinePlus
